Relations of Homo sapiens CRADD in curated interaction databases, through Pathway Commons

CRADD interacts with ACTN2 (IntAct/BioGRID) [PMID 25910212]; APP (BioGRID) [PMID 21832049]; APPL2 (IntAct/BioGRID) [PMID 25416956, 31515488]; BBS5 (IntAct/BioGRID) [PMID 25416956]; CASP2 (BIND/IntAct/BioGRID/HPRD) [PMID 8985253, 11156409, 15073321, 16652156, 23049853, 25416956 and 5 more]; CASP8 (HPRD) [PMID 11002417]; CCSER2 (IntAct/BioGRID/HPRD) [PMID 16169070]; CRYAB (BioGRID) [PMID 23049853]; DCXR (BioGRID) [PMID 21988832]; EEF1A1 (IntAct/BioGRID/HPRD) [PMID 16169070]; ERG28 (IntAct/BioGRID/HPRD) [PMID 16169070]; HNF4A (BIND) [PMID 14988562]; HNRNPL (BioGRID) [PMID 28611215]; IL9R (IntAct/BioGRID) [PMID 21988832]; KCTD9 (IntAct/BioGRID) [PMID 25416956]; KPNA1 (IntAct/BioGRID) [PMID 21988832]; LRIF1 (BioGRID/HPRD) [PMID 16169070]; MAX (BIND) [PMID 12808131]; MYC (BIND) [PMID 12808131]; ONECUT1 (BIND) [PMID 14988562]; PIDD1 (BIND/IntAct/BioGRID) [PMID 15073321, 16360037, 16652156, 17159900, 21415862, 22854598 and 2 more]; PNKP (HPRD) [PMID 15073321, 16652156]; PTGER4 (IntAct/BioGRID) [PMID 28298427]; RIF1 (IntAct) [PMID 16169070]; RIPK1 (BioGRID/HPRD) [PMID 8985253, 9044836].
CRADD interacts with SLC35A3 (IntAct/BioGRID) [PMID 21988832]; TAF1 (BIND) [PMID 12808131]; TNFRSF1A (BioGRID) [PMID 8985253]; TRIM54 (IntAct/BioGRID) [PMID 25416956]; TSHR (IntAct/BioGRID) [PMID 28298427]; VTN (IntAct/BioGRID) [PMID 21988832]; WIF1 (IntAct/BioGRID) [PMID 27107012].
CRADD is in a complex with CASP2 (IntAct/CORUM) [PMID 14681455, 15073321, 17289572, 20158568]; PIDD1 (IntAct/CORUM) [PMID 14681455, 15073321, 17289572, 20158568].